PSMD1
Homo sapiens, miEAA, miRTarBase mature

microRNAs (22):
hsa-miR-1180-3p hsa-miR-149-5p hsa-miR-212-5p hsa-miR-24-3p hsa-miR-3189-3p hsa-miR-331-3p hsa-miR-346 hsa-miR-3663-5p hsa-miR-371a-5p hsa-miR-371b-5p hsa-miR-372-5p hsa-miR-373-5p hsa-miR-423-3p hsa-miR-4284 hsa-miR-4423-5p hsa-miR-6131 hsa-miR-616-5p hsa-miR-6501-5p hsa-miR-6843-3p hsa-miR-6848-3p hsa-miR-744-3p hsa-miR-8057
